Organism: Mus musculus
Source: Mouse Genome Informatics, Mammalian Phenotype annotations of single-gene genotypes

Genes whose perturbation gives this phenotype (3):
- Axin2 (axin 2): Axin2<tm1Wbm>/Axin2<tm1Wbm> PMID:15790973
- Fgfr2 (fibroblast growth factor receptor 2): Fgfr2<tm3.1Cxd>/Fgfr2<+> PMID:18242159
- Thrb (thyroid hormone receptor beta): Thrb<tm1.1Syc>/Thrb<tm1.1Syc> PMID:12677005; Thrb<tm1.1Syc>/Thrb<tm1.1Syc> PMID:16051666

Further genes annotated to more specific terms (12):
Ahdc1 Bey Dusp6 Erf Fgf9 Fgfr1 Fgfr3 Frem1 Gli3 Hdac4 Tgfbr1 Twist1

Phenotype: premature intramembranous bone ossification
early onset of bone formation in bones that form without a cartilaginous intermediate including the cranium and clavicle
Identifier: MP:0003418
Parent terms: is a premature bone ossification; is a abnormal intramembranous bone ossification
Child terms with annotated genes: premature craniofacial suture closure (15)
